platelet-derived growth factor binding
Mus musculus, Gene Ontology annotations

Binding to platelet-derived growth factor.

Identifier: GO:0048407
Synonyms: PDGF binding
Parent terms: is a growth factor binding
Aspect: molecular function
Evidence codes: IBA biological aspect of ancestor; IDA direct assay; IEA electronic annotation; ISO sequence orthology; TAS traceable author statement

Genes annotated directly (5):
- Pdap1 (PDGFA associated protein 1): enables, ISO
- Pdgfa (platelet derived growth factor, alpha): enables, IEA; ISO
- Pdgfb (platelet derived growth factor subunit B): enables, ISO
- Pdgfra (platelet derived growth factor receptor, alpha polypeptide): enables, IDA PMID:15372073; IDA PMID:20110689; TAS PMID:20299672; IBA; 2 more
- Pdgfrb (platelet derived growth factor receptor, beta polypeptide): enables, TAS PMID:20299672; IBA; IEA; ISO

Genes annotated directly: enables, ISO; IEA (7):
- Col1a1 (collagen, type I, alpha 1)
- Col1a2 (collagen, type I, alpha 2)
- Col2a1 (collagen, type II, alpha 1)
- Col3a1 (collagen, type III, alpha 1)
- Col4a1 (collagen, type IV, alpha 1)
- Col5a1 (collagen, type V, alpha 1)
- Col6a1 (collagen, type VI, alpha 1)
